MMP28 (Homo sapiens): relations recorded in curated interaction databases

MMP28 interacts with APPBP2 (IntAct/BioGRID) [PMID 32296183]; FURIN (IntAct) [PMID 21152186]; H2BC9 (IntAct/BioGRID) [PMID 30021884]; HSPA5 (BioGRID) [PMID 33961781]; ITPA (BioGRID) [PMID 33961781]; KLF13 (IntAct) [PMID 17513757]; NDUFAF1 (BioGRID) [PMID 33961781]; PRKN (BioGRID) [PMID 35256949]; SND1 (BioGRID) [PMID 26186194, 33961781]; TANGO6 (BioGRID) [PMID 33961781]; TRIM68 (IntAct/BioGRID) [PMID 26186194, 28514442, 33961781].